# HSPA13

Organism: Homo sapiens
Source: miEAA, miRTarBase mature

microRNAs (65):
hsa-miR-101-3p, hsa-miR-1257, hsa-miR-1277-5p, hsa-miR-144-3p, hsa-miR-181a-5p, hsa-miR-183-5p, hsa-miR-190a-3p, hsa-miR-192-3p, hsa-miR-26a-5p, hsa-miR-26b-5p, hsa-miR-302a-3p, hsa-miR-302b-3p, hsa-miR-302c-3p, hsa-miR-302d-3p, hsa-miR-302e, hsa-miR-33a-3p, hsa-miR-34a-5p, hsa-miR-34c-5p, hsa-miR-3606-3p, hsa-miR-3611, hsa-miR-369-3p, hsa-miR-372-3p, hsa-miR-373-3p, hsa-miR-374a-5p, hsa-miR-374b-5p,
hsa-miR-381-3p, hsa-miR-3924, hsa-miR-409-3p, hsa-miR-410-3p, hsa-miR-4477a, hsa-miR-4477b, hsa-miR-448, hsa-miR-4495, hsa-miR-449a, hsa-miR-449b-5p, hsa-miR-450b-5p, hsa-miR-4517, hsa-miR-4680-3p, hsa-miR-4724-5p, hsa-miR-4742-3p, hsa-miR-4776-3p, hsa-miR-5011-5p, hsa-miR-513a-3p, hsa-miR-513c-3p, hsa-miR-518a-5p, hsa-miR-519a-3p, hsa-miR-519b-3p, hsa-miR-519c-3p, hsa-miR-520a-3p, hsa-miR-520b-3p,
hsa-miR-520c-3p, hsa-miR-520d-3p, hsa-miR-520e-3p, hsa-miR-527, hsa-miR-548au-3p, hsa-miR-548aw, hsa-miR-5583-3p, hsa-miR-5692b, hsa-miR-5692c, hsa-miR-590-3p, hsa-miR-651-3p, hsa-miR-6780a-3p, hsa-miR-6881-3p, hsa-miR-7111-3p, hsa-miR-758-3p
